Organism: Homo sapiens
Source: miEAA, GO Annotations indirect mature

microRNAs (10):
- hsa-miR-1183
- hsa-miR-1277-5p
- hsa-miR-142-3p
- hsa-miR-19a-3p
- hsa-miR-19b-3p
- hsa-miR-26b-5p
- hsa-miR-324-3p
- hsa-miR-324-5p
- hsa-miR-4693-5p
- hsa-miR-744-5p

microRNA set: negative regulation of telomeric DNA binding (GO:1904743)
